Organism: Homo sapiens
Source: Alliance of Genome Resources disease annotations
Evidence codes: IAGP association of genotype and phenotype

Associated genes (1):
- ALAS2 (5'-aminolevulinate synthase 2): implicated, IAGP PMID:21252495; IAGP; IAGP PMID:11110715; 1 more

Disease: sideroblastic anemia 1
A sideoblastic anemia that is characterized by the presence of microcytic hypochromic anemia and iron overload, and has material basis in X-linked inheritance of mutation in the ALAS2 gene that enocdes aminolevulinic acid synthase that catalyzes the first step in heme production.
Identifier: DOID:0060063
Synonyms: ANH1; congenital sideroblastic anaemia; Erythroid 5-Aminolevulinate Synthase Deficiency; Hereditary Iron-Loading Anemia; hereditary sideroblastic anemia; sex-linked hypochromic sideroblastic anemia
Parent terms: is a hypochromic microcytic anemia; is a X-linked recessive disease; is a sideroblastic anemia
